ZNF180 (zinc finger protein 180)
Homo sapiens, ChEA3 tissue library, ovary

Content: genes co-expressed with the factor in samples of this tissue

Co-expressed genes (300):
RPL36AP48, ZBTB34, AKR1B1P2, OR2W5, TAS2R39, CRIPTO3, SAXO5, GAPDHP27, CENPU, IGKV1OR9-2, CTD-2554C21.2, RP11-4K3__A.3, RP4-701O16.5, SMYD4, FAM231B, DLEU7, CELF5, AADACL4, CKAP2L, PHLPP1, BNIP3P41, HMGB3P11, GXYLT1P3, GXYLT1P4, FAAP24,
RP1-13D10.2, MARK3P1, RP11-629F19.1, CH17-64J14.4, CYP4F62P, RBMX2P5, CYP3A43, KLHL15, CTB-23I7.3, GEMIN6, OR7E59P, ZCWPW2, FTHL17, PRAMEF18, GEN1, RP11-697N18.2, GUSBP8, AC004158.1, SUGP2, RP11-147B8.4, RPL32P3, ZNF302, RP11-468H14.1, GAPDHP24, CTC-559E9.6,
CES3, PROX2, RP3-514P16.1, RP3-525L6.2, YWHAZP4, AC009022.1, REP15, TAF1B, ACTL11P, ZNF827, RPGRIP1L, PCDHGA8, OR7G1, CWF19L1, NPAP1P3, ATP7B, RP11-453N18.1, CHRM5, MKRN4P, RP5-994D16.12, ARHGAP23P1, ZNF221, YBX1P1, RCC2P4, OR52B5P,
GNAT2, FAM161A, AKR1B1P1, TXLNG, LYAR, ABCB10, BTBD18, RPS4XP14, MYL6P4, QTMAN, ZFAND4, AC005307.3, AC073063.10, TMEM81, UGT1A11P, ZNF28, SPCS2P3, AP000619.5, HMGB3P24, CA1, IFT80, GPR39, AREL1, ASZ1, CIRSR,
RPS20P4, RP11-737O24.3, AC000367.1, KATNBL1P2, OR4C14P, CDK4P1, GTSF1L, POLR2J2, OR6C69P, LARP1BP1, AC108925.1, BLOC1S1, CH507-254M2.5, HNRNPA1P24, RP4-535B20.2, RP11-472B18.1, RP11-383G6.4, RP11-166J5.1, RP11-692C23.1, RP11-575G13.2, KCTD6, RP11-350G24.2, HMGB1P16, CYP4F25P, MOXD2P,
CNPY1, RP11-648L3.1, DELEC1, POLR2D, RP11-294C11.10, MIA, FNBP1P1, SINHCAFP1, SRRM4, HMGB3P22, MIPEPP1, RP11-142L4.3, IGKV1D-42, CEACAMP2, OR10J8P, RP11-172F4.2, CCDC77, PRIMPOL, ZNF578, RP11-440G2.2, MTATP6P20, H2AB1, KLRK1, ZNF365, PSMB7P1,
RP11-403I13.9, AL590763.5, AC016142.1, AC104981.1, AL133335.1, RP11-314N2.2, RP5-1119A7.11, AF121897.4, RP11-323K10.1, MYT1L, MAPRE1P1, CRIPTOP6, HMGB1P17, RP11-608O8.2, KCTD9, AP005901.1, SIGLEC9, OR56A7P, RP11-777B9.1, ACTG1P23, CCNB3, SLC51B, CCDC121, CCT3, RP4-673D20.3,
HTR5BP, DNAJC28, RP11-210K20.6, GALP, RP11-487I5.4, MAGEE2, MOCS1P1, RP11-187E13.3, CTD-2311M21.2, OR5F1, HNRNPKP1, H3P38, KANSL2, OR4A43P, RP11-485B17.10, SETD6, RP6-127F18.2, OR4D5, SAP18P3, RP11-758H6.1, NECAP1P2, OR7E26P, RPSAP68, SMIM2, ALG1L14P,
EI24P3, MTCYBP23, SSR1P2, RP11-504E21.1, RP11-391J13.1, CHRM1, MLECP1, IGHV3-75, THAP12P4, FBXO40, UBE3D, BRD9P1, OR4A7P, AP001425.14, ADAM20P3, RP11-560B16.5, TLCD2, RP11-400G3.3, CTD-2593A12.3, DHRS7C, MAGEB10, HNRNPLP1, MTATP6P4, MTHFD2P7, ASS1P5,
TCEAL5, MBL3P, CTC-490E21.13, AC004980.10, RP11-420O16.2, CLIC4P1, SYDE2, AC005752.10, RP4-592A1.2, CCKAR, DDX11L8, CTD-2299E8.1, CPEB1, TCEAL6, RP11-216N21.1, RP11-25J3.2, AC091493.1, EMCN, OR7E35P, RHEBP1, RP11-440D17.2, RP11-1167A19.6, RP11-454H13.1, NAP1L6P, AURKAP1,
IGHV1OR16-2, DMC1, PEBP4, RP11-430G17.1, RP11-24B13.2, AC005040.3, CTBP2P4, RP11-210N13.1, HSD3BP4, LLNLR-285B5.1, XRCC6P2, RP11-546B8.3, OPRPN, CTD-2315A10.2, OR2G3, FGD5P1, NME7, RP11-266L9.1, OR7A3P, RP11-288H12.3, RP11-619A10.1, CENPL, DYNC1I2, AL360294.1, NHLH1,
API5P1, HNRNPA1P28, TGM3, RP11-624D20.1, RPSAP41, SLC25A48, LENG9, C3orf70, PRSS3P5, SPACA5, CHD5, DPRX, RP11-15G8.1, RP11-794C22.2, KRT9, SNX18P7, HMGB3P19, MT1HL1, ACTG1P4, RP11-434C1.6, SEPTIN12, TRBV24-1, TCERG1L, DASS-23B5.1, RP11-567G24.1
